Drosophila arizonae: curated Gene Ontology annotations
Source: UniProt-GOA
Evidence codes: ISS sequence or structural similarity

alcohol dehydrogenase (NAD+) activity (molecular function, GO:0004022)
- Adh2 (Alcohol dehydrogenase 2): enables, ISS
